Organism: Arabidopsis thaliana
Source: Gene Ontology annotations
Aspect: molecular function
Evidence codes: IBA biological aspect of ancestor; IDA direct assay; ISS sequence or structural similarity

Genes annotated directly (4):
- CDPK2 (calcium-dependent protein kinase 2): enables, IDA PMID:8078458; IBA
- CPK9 (calmodulin-domain protein kinase 9): enables, IBA; ISS PMID:12068094
- CRCK1 (calmodulin-binding receptor-like cytoplasmic kinase 1): enables, IDA PMID:15292241; IBA
- CRK1 (CDPK-related kinase 1): enables, IDA PMID:15196054; IDA PMID:18466301; IBA

Genes annotated directly: enables, IBA (43):
- CPK4 (calcium-dependent protein kinase 4)
- CPK16 (calcium-dependent protein kinase 16)
- PEPKR1 (phosphoenolpyruvate carboxylase-related kinase 1)
- CRK
- CPK19 (calcium-dependent protein kinase 19)
- AT5G24430 (Calcium-dependent protein kinase (CDPK) family protein)
- AT3G49370 (Calcium-dependent protein kinase (CDPK) family protein)
- CPK29 (calcium-dependent protein kinase 29)
- CPK7 (calmodulin-domain protein kinase 7)
- CPK34 (calcium-dependent protein kinase 34)
- CRK3
- CPK18 (calcium-dependent protein kinase 18)
- CPK31 (calcium-dependent protein kinase 31)
- CPK30 (calcium-dependent protein kinase 30)
- CPK25 (calcium-dependent protein kinase 25)
- CPK20 (calcium-dependent protein kinase 20)
- PEPKR2 (phosphoenolpyruvate carboxylase-related kinase 2)
- CPK23 (calcium-dependent protein kinase 23)
- CDPK19 (calcium-dependent protein kinase 19)
- CPK24 (calcium-dependent protein kinase 24)
- AT1G49580 (Calcium-dependent protein kinase (CDPK) family protein)
- CDPK1 (calcium-dependent protein kinase 1)
- CPK33 (calcium-dependent protein kinase 33)
- PPCK2 (phosphoenolpyruvate carboxylase kinase 2)
- CPK27 (calcium-dependent protein kinase 27)
- CPK13 (calcium-dependent protein kinase 13)
- CDPK6 (calcium-dependent protein kinase 6)
- CPK5 (calmodulin-domain protein kinase 5)
- CPK1
- CPK6 (Calcium-dependent protein kinase family protein)
- CPK15 (calcium-dependent protein kinase 15)
- CPK22 (calcium-dependent kinase-like protein)
- AT3G19100 (Protein kinase superfamily protein)
- CPK28 (calcium-dependent protein kinase 28)
- PPCK1 (phosphoenolpyruvate carboxylase kinase 1)
- CPK2 (calmodulin-domain protein kinase cdpk isoform 2)
- CPK32 (calcium-dependent protein kinase 32)
- AT3G56760 (Protein kinase superfamily protein)
- CDPK9 (calmodulin-like domain protein kinase 9)
- CPK21 (calcium-dependent protein kinase 21)
- CPK17 (calcium-dependent protein kinase 17)
- CPK14 (calcium-dependent protein kinase 14)
- CPK26 (calcium-dependent protein kinase 26)

GO term: calcium/calmodulin-dependent protein kinase activity
Calmodulin-dependent catalysis of the reactions: ATP + a protein serine = ADP + protein serine phosphate; and ATP + a protein threonine = ADP + protein threonine phosphate. This activity require the presence of calcium-bound calmodulin.
Identifier: GO:0004683
Synonyms: Ca2+/CaM-dependent kinase activity; calcium- and calmodulin-dependent protein kinase activity; calmodulin regulated protein kinase activity; calmodulin-dependent protein kinase activity
Parent terms: is a protein serine/threonine kinase activity
